Disease: nonphotosensitive trichothiodystrophy 9
Species: Rattus norvegicus
Database: Alliance of Genome Resources disease annotations
Description: A nonphotosensitive trichothiodystrophy that is characterized by brittle hair and nails and scaly skin, accompanied by failure to thrive, microcephaly, and neuromotor developmental delay that has material basis in homozygous mutation in the MARS1 gene on chromosome 12q13.
Identifier: DOID:0061024
Synonyms: TTD9
Parent terms: is a autosomal recessive disease; is a nonphotosensitive trichothiodystrophy
Evidence codes: IEA electronic annotation

Associated genes (1):
- Mars1 (methionyl-tRNA synthetase 1): implicated via orthology, IEA based on MARS1 (Hsa)
